Structure: ILshDR
Species: Caenorhabditis elegans
Database: Alliance of Genome Resources curated wild-type expression
Description: Inner labial sheath
Identifier: WBbt:0004531
Parent terms: is a IL sheath cell; part of IL sensillum dorsal right; part of anterior ganglion (post)

Genes expressed here (3):
- inx-13 (Innexin): (Nematoda Life Stage, in situ reporter) PMID:19621339
- nhr-67 (Nuclear hormone receptor family member nhr-67): (Nematoda Life Stage, in situ reporter) PMID:19641012
- ptr-10 (SSD domain-containing protein): (Nematoda Life Stage, in situ reporter) PMID:18508862
